# Pulmonary Edema

Organism: Homo sapiens
Source: Harmonizome dataset DisGeNET Gene-Phenotype Associations
Set type: phenotype
Association: gene-phenotype associations curated from genetic association studies
Measurement: genetic association by data aggregation from genome-wide association and other genetic association studies

Genes (25):
ACE, ADA, ADIPOQ, ADRB2, ALOX5, CAT, CCL2, CD46, CFH, CFI, CYP11B2, EPHB4, FSHR, GHRH, HSPA1A, IL17A, MYBPC3, NOS2, NOS3, PRKAG2, SCNN1A, SGMS1, TGFA, TNF, VEGFA

Link: https://www.disgenet.org/browser/0/1/0/C0034063
